ethanol oxidation (GO:0006069)
Homo sapiens, miEAA, GO Annotations indirect mature

microRNAs (46):
hsa-let-7a-3p, hsa-let-7b-3p, hsa-let-7f-1-3p, hsa-miR-125b-5p, hsa-miR-1265, hsa-miR-1277-5p, hsa-miR-1286, hsa-miR-132-3p, hsa-miR-143-5p, hsa-miR-190a-3p, hsa-miR-191-5p, hsa-miR-223-5p, hsa-miR-25-3p, hsa-miR-297, hsa-miR-300, hsa-miR-3149, hsa-miR-3189-5p, hsa-miR-335-5p, hsa-miR-34a-5p, hsa-miR-34b-3p, hsa-miR-3665, hsa-miR-376c-3p, hsa-miR-381-3p, hsa-miR-3924, hsa-miR-3944-5p,
hsa-miR-4280, hsa-miR-4464, hsa-miR-4666a-3p, hsa-miR-4666a-5p, hsa-miR-4705, hsa-miR-4722-5p, hsa-miR-4748, hsa-miR-4758-3p, hsa-miR-4764-5p, hsa-miR-5011-5p, hsa-miR-5087, hsa-miR-511-3p, hsa-miR-5580-3p, hsa-miR-567, hsa-miR-568, hsa-miR-5699-5p, hsa-miR-657, hsa-miR-6841-5p, hsa-miR-8068, hsa-miR-873-5p, hsa-miR-98-3p
